GOBP_STRIATED_MUSCLE_CELL_DIFFERENTIATION
Mus musculus, MSigDB 2026.2.Mm, GO biological process

striated muscle cell differentiation

Exact source: GO:0051146

Members (411):
Mybpc2, Irx3, Flnc, Six4, Myog, Fktn, Adamts15, Ppp3ca, Dcaf8, Rpl8, Myoz1, Nfatc3, Arrb2, Barx2, Plpp7, Tnnt3, Smad4, Col6a1, Cxcl10, Ctcf, Lmna, Sirt6, Csrp3, Capn3, Csf1r,
Adgrb1, Large1, Atg7, Chuk, Myom2, Actn2, Myh6, Tpm1, Mesp1, Adra1a, Pld3, Abcg2, Zmpste24, Kcnj8, Myom3, Ptgfrn, Tbx1, Rpl38, Bmp10, Mybpc3, Ppara, Prkd1, Lmod3, Mylk3, Rpl23,
Actg1, Rpl27, Rpl37, Dll1, Pak1, Cby1, Tmod4, Cavin4, Msx1, Fdps, Rplp2, Cd81, Rpl30, Frs2, Rara, Tanc1, Rpl37a, Kras, Fzd7, Arrdc2, Uba52, Rplp1, Dkk1, Nrap, Rpl7,
Fkrp, Nphs1, Parp2, Mamstr, Dock5, Greb1l, Abcc2, Rpl23a, Mybpc1, Myocd, Sox6, Tbx5, B4galnt2, Spg11, Cd9, Actn3, Alpk3, Casp3, Tnnt1, Rgs2, Cripto, Myl2, Hand2, Rb1, 3425401B19Rik,
Rpl7a, Ppif, Igf1, Hdac9, Hopx, Myf5, Hdac4, Myoz3, Foxp1, Myod1, Mir351, Nek5, Ift88, Cd53, Nrg1, Akap1, Ezh2, Plekho1, Il4ra, Popdc3, Dyrk1a, Pgm5, Prox1, Rxra, Wt1,
Mylk4, Myh9, Map2k4, Rpl12, Kel, Xirp1, Rpl29, Rpl21, Mtln, Gata4, Fer1l5, Rpl31, Myh10, Itgb1, Trip10, Akt1, Atg5, Rpl35, Agt, Kdm6b, Ep300, Tnnt2, Adamts5, Rpl41, Ddx39b,
Acta1, Casq2, Ift20, Sik1, Cyp26b1, Maml1, Dicer1, Slc8a1, Smo, Fhod3, Igfn1, Plec, Sgcb, Synpo2l, Tmod2, Yy1, Ldb3, Atp11a, Mybph, Wnt1, Bmp4, G6pdx, Notch1, Prickle1, Popdc1,
Slc25a4, Ski, Nkx2-6, Prkar1a, Ccnd2, Hey2, Bhlha15, Avpr1a, Grem1, Mmp14, Slc9a1, Wnt3a, Neurl2, Rpl26, Rpl14, Bcl2, Cntnap2, Ripor2, Gsk3b, Tcap, Meis1, Syna, Tnfsf14, P2rx2, Rpl15,
Synb, Gdf15, Ark2n, Ppp3cb, Abcb1a, Ccnb1, Myom1, Xk, Gsk3a, Rpl39, Bmp2, Zfp418, Dner, Dyrk1b, Adrb1, Rpl5, Rbm24, AW551984, Agtr2, Wdr1, Tmem119, G6pd2, Cdh2, Ccn4, Bdnf,
Tmod3, Ehd1, Thra, Trim32, Csrp1, Actc1, Adgrb3, Csrp2, Acadm, Kat2a, Cfl2, Pax3, Mir208a, Pdlim5, Nppa, Met, Ntn3, Bmpr1a, Rpl10, Srf, Nkx2-5, Adprhl1, Rpl11, Speg, Gata6,
Pi16, Gpx1, Krt19, Rgs4, Tomm70a, Rpl10a, Rpl4, Epc1, Rbm38, Rpl18a, Mtor, Mef2c, Rxrb, Asb2, Rpl34, Selenon, Pdgfra, Capn2, Naglu, Rpl28, Piezo1, Rpl19, Igfbp5, Hacd1, Tmem182,
Shh, Nebl, Dmd, Cxadr, Ttn, Ankrd2, Edn1, Sorbs2, Casp7, Lmod2, Acvr1, Tgfb1, Krt8, Ehd2, Bin3, Scgb3a1, Myo18b, Ang2, Nfatc2, Rarb, Cntnap1, Myl9, Il36g, Ankrd23, Sdc1,
Cxcl9, Mapk14, Arid1a, Prkg1, Camk2d, Rpl6, Ccl8, Efnb2, Flt3l, Cav3, Calr, Klf5, Shox2, Bnip2, Pitx2, Adra1b, Cav2, Neb, Ccn3, Mfn2, Nln, Il4, Mymx, Myf6, Vegfa,
Cdon, Tbx3, Smyd3, Pin1rt1, Trim63, Homer1, Myorg, Daxx, Pin1, Rpl32, Cdk1, Fbxo22, Rbm10, Hnrnpu, T, Rpl17, Myh11, Rpl13a, Popdc2, Alpk2, Nr3c1, Dock1, Rcan1, Rpl35a, Trpv1,
Rpl24, Rpl13, Fhl2, Tmod1, Smyd1, Col14a1, Stac3, Lrrc10, Hamp, Dmpk, Mypn, Casq1, Neu2, Flii, Cxcl12, Tbx18, Myoz2, Tsc1, Hdac5, Akap13, Cacybp, Cacna1s, Sirt1, Stim1, Ins2,
Cflar, Mymk, Rplp0, Klhl40, Wnt10b, Pmp22, Spag9, Sgcd, Pdgfrb, Sort1, Rpl36, Lmod1, Dock2, Ctdp1, Bcl9, Klhl41, Hdac3, Hamp2, Igf2, Casp1, Hdac2, Mylk2, Isl1, Ybx1, Akap6,
Ryr1, Rpl9, Rpl3l, Neo1, Rpl18, Rpl27a, Rpl36a, Bhlhe41, Trim72, Nox4, Xbp1
